Organism: Mus musculus
Source: miEAA, GO Annotations indirect mature

microRNAs (2):
mmu-miR-10a-5p, mmu-miR-139-5p

microRNA set: rhodopsin mediated signaling pathway (GO:0016056)
